CTD-3113P16.5
Homo sapiens, miEAA, NPInter mature

microRNAs (3):
hsa-miR-3184-3p hsa-miR-370-3p hsa-miR-6893-3p
